Transcription factor: Nfe2l2 (nuclear factor, erythroid derived 2, like 2)
Organism: Mus musculus
Source: TFLink, small- and large-scale evidence (part 2 of 3)

Targets, continued:
Coro2a, Amz1, Vmn2r81, Med26, Zbtb42, Prrc2c, Fkbp5, Zdhhc8, Srrm3, Galnt2, Snx16, Vamp4, Acp1, Apip, Clybl, Fpgs, Uqcc5, Gpc1, Fdft1, Cinp, Gm2a, Cdc42bpa, Mtch1, Pds5b, L3mbtl3,
Adcy7, Zfp821, Trappc6b, Arl13b, St3gal4, Arid3a, Ppil6, Bcl2l12, Irf9, Apobr, Rhebl1, Tmem109, Gramd2b, Slc37a2, Gosr2, Map4k2, Tcirg1, Zfp236, Marchf1, Prelid2, Mcu, Fbxo7, Dhfr, Psmd6, Nelfcd,
Fhip2b, Tmem39a, Tnfsf11, Sipa1l3, Knl1, Dstyk, Ankrd33b, Umps, Dscc1, Prodh, Clu, Cfb, Lpcat3, Cebpzos, Tmem128, Nsf, Kif15, Gstcd, Ago1, Abhd16a, Orc2, Socs4, Adprs, Efnb2, Crb3,
Gpn2, Sirt1, Cd83, Mcoln2, Tmem94, Npas2, Hpgds, Rgma, Homez, Abhd10, Hmg20a, Vps18, Ptgfr, Kdelr2, Ppp2r2a, Apex2, Ythdf1, C1qc, Fam107b, Bptf, Wnt5b, Junb, Tmem138, Bola3, Dtymk,
Dock2, Nop16, Tmem258, Pja2, Rnf182, Meis1, Fam149a, Psme3, Scimp, Slc67a2, Tubd1, Gtf2ird1, Tent2, Rbbp5, Usf2, Pag1, Anapc5, Inpp5d, Fto, Armc5, Ndor1, Ppp1r21, Efcab7, Btnl9, Ankmy2,
Rftn1, Atp2b4, Zfp39, Adgre1, Rnf150, Ptprk, Pan3, Dcun1d5, Tsnax, AY074887, Vamp3, Dcaf15, Abl1, Carmil1, Cyp2d22, Atxn7, Dedd2, Capza1, Sstr4, Ift122, Klhl26, Chmp1b2, Kif11, Med13, Tsen15,
Avil, Exd2, Rps24, Igf1, Rpl32, Tpm1, Cdh10, Ppfibp1, Fam131a, Farp2, Rcor1, Trp53i11, Isca2, Suco, Ndc1, Ercc4, Ccer2, Gm5475, Igbp1, Zbtb14, Mtrf1, Ugt2b34, Pop7, Fam229b, H2-T24,
Met, Triap1, F3, Tsnaxip1, Dbi, Ptpn21, Clec16a, Lonrf3, Ap5m1, Casq2, Lsm12, Cystm1, Copg2, Cisd2, Dlk1, Mospd2, Hnrnpf, Saa2, Micall1, Map3k11, Tgm1, Chmp5, H2ac22, Cert1, Zfp708,
Cenpp, Mtf1, Dock5, Slc7a1, Ska1, Trmu, Mtx2, Gstm4, Fkbp7, Slc11a1, Lemd2, Mipol1, Polr3a, Col16a1, Lmna, Fasn, Dync1i2, Flna, Fzd2, Bbs9, Nhp2, Oxa1l, Arl2, Azin2, Podnl1,
R3hcc1, L3hypdh, Actn1, Mok, Hormad1, Cdk16, Npm3, Ehmt2, Trappc9, Ptcd1, Noazfp, Rnf185, Clcf1, Mmp17, Ice1, Kif3b, Flt3l, Cish, Sptan1, Pola2, Gosr1, Pacrg, Stab1, Rrm1, Sfpq,
Wdr91, Rpap1, Ttc4, Mrps25, Acaa2, Cldn10, Rhobtb1, Chchd3, Rev3l, Crlf2, Dusp6, Slc35a1, Mtbp, Tsn, Mapk1ip1, Traf3ip2, Ints8, Stam, Zfp473, Cfap410, Prdm6, Katnal1, Kpna3, Nab2, Glt8d1,
Pigg, Zfp553, Wrap53, Trmt13, Zfp661, Sav1, 1810049J17Rik, Nipsnap2, Lpl, B4galt1, H3-3a, 5730522E02Rik, Vps4a, Slc9a9, Mtarc2, Arpin, Vsig10, Derl3, Zkscan1, Cds2, Tspan18, Nudcd2, Dpep2, Hnrnpu, Rars2,
Ctsa, Zfp407, Trmt6, Ttc21b, Heyl, Slc16a10, Kpna1, Commd4, Dcaf12, Mrln, Rnf146, Emc8, Spcs3, Eif3b, Prmt3, Tnfrsf22, Cisd1, Pex11b, Tma16, Rab12, Slc25a28, Ppdpf, Zfp219, Hnrnpab, Gsr,
Unc45a, Moap1, Rnf128, Trem1, Tiprl, Nmnat1, Rbl1, Hk1, Kctd21, Dst, Itpa, Tmem198, Zfp94, Aif1, Epc1, Bag5, Nfkbie, 1110004F10Rik, Hnrnpul1, Haus6, Tmprss11f, Dhdds, Rps28, Mast4, Mroh1,
Gm5431, Rabepk, Fzr1, Dffa, Acp5, Esco2, Crem, Ubap2l, Srek1ip1, Ncoa2, Ufd1, Tprn, Calu, Gc, Apaf1, Cks1b, Ccz1, Or2n1, Snx10, Lamp1, Rbm12b1, Arhgap20, Toe1, Zdhhc13, Atg9a,
Jun, Acsl4, Fam221a, Timm23, Tbcb, Slc25a27, Slc22a4, P2ry12, Rps18, Hlx, Sorl1, Ewsr1, Clptm1, Egln1, Aspa, Rtel1, Dis3, Dio3, Tmem208, Exoc6b, Nfatc1, Eloa, Zzz3, Aaas, Il20rb,
Atad2b, Bloc1s4, Btg1, Ms4a1, Npr1, Efl1, Cxcl2, Atp10a, H2ac20, Inhba, Bcl6, Cd28, Hspa4l, Kif23, Ptpn18, Tom1l2, Ppig, Rnf215, Diablo, Psma7, Usf3, Usp36, Inip, Pyroxd2, Gm10720,
Traf3ip3, Htr1b, Gigyf2, Alg9, Rtn4ip1, Spry4, Gtpbp10, Tmem19, Ep400, Zfp638, Tfap4, Numbl, Tmem65, H2az2, Ppm1b, Rnf103, Cops6, Hnrnpr, Slc26a6, Psmb8, Pcbp1, Josd1, Mfn1, Banf1, Hoga1,
Pik3r6, Bcl9, Mybpc1, Tmem273, Nt5dc3, Cyb5r3, Fgd4, Smarca5, Slc46a3, Lrrc20, Rex1bd, Terf2, Cntn5, Fam216a, Zer1, Klf3, Mrpl49, Agmo, Eif1, Cgref1, H2aj, Utp18, Sult4a1, Fam53a, Teddm2,
Ghitm, Hic2, Aoah, 4933424G06Rik, Fnbp1, Rab9, Gpr155, Agpat1, Nbn, Pdia4, Tshz1, Lsm1, Susd1, Cog6, Ptch2, Crnkl1, Dapk2, Mboat1, Rbms2, Erlin1, Taf12, Arb2a, Fam3b, Fkbp2, Ubr7,
Ache, Elf3, Dnai1, Fmc1, Rab13, Trmt2a, Ddb1, Arl6, Akr7a5, Itga6, Mtcl2, Lpar6, Ints6, Cnih4, Dcun1d1, Exoc6, Prelid1, Dhx29, Rack1, Morf4l1, Atg5, Zfp212, Ttll12, Det1, Tcf4,
Ppip5k2, Taok1, Pank3, Tmtc3, Zdhhc14, Mpv17l2, Cmtm6, Nalcn, Mgst1, Hdhd5, Tnfrsf9, Cyfip2, Tmem169, Tpx2, Zbtb40, Seh1l, Dusp8, Fam234a, Pbx4, Fkbp4, Arfip2, Otx1, Pigs, Arhgap15, Wasf1,
Sp110, Cebpg, Hecw2, Stxbp6, Mad2l1, Polr2h, Wdr43, Lrch4, Tuba1a, Or2w25, Orc4, Plcb1, Ykt6, Zfp748, Psmc5, Ngly1, Mrpl24, Oaz1, Tnfaip6, Cd1d1, Chrna2, Vezf1, Spp1, Nek6, Fzd4,
Hnrnph3, Arhgef11, Asxl1, Slc17a8, Gnpnat1, Gm42688, Tob2, Scyl2, Samd10, Ppp4c, Cyp3a25, H60c, Arl8b, Igfbp7, Akt3, Zfp696, Ube2e3, Msrb2, Tmem14c, Gga2, Slc9a6, Trip10, S1pr4, Cyb5d1, Bmal2,
Sanbr, Hoxb2, Elmo1, Tex264, Prrx1, Ndufaf6, Socs2, Gvin1, Pkp3, Synj1, Nufip2, Gfod1, Fech, Lyrm9, Kcnn2, Dazap1, Chrna4, Pcmtd2, Guk1, Mrpl54, Foxo3, Zswim4, Slc43a1, Eapp, Cdk2ap2,
Lix1l, Rabgap1l, Apeh, Dnajb5, Pofut1, Apex1, Top1, Ppp1r35, Ifitm6, Pih1d2, Qtman, Tmem220, Usp8, Adh7, Mafa, Rspo2, Sf3a3, Ago3, Acat3, Wdr59, C3ar1, Rbfox1, Cul4a, Tbcd, Gtf2b,
Adra1a, Ska2, Xpo5, Fstl3, Msto1, Zfyve1, Stra6l, Cmc2, Tmem79, Gtf2i, Calr3, Pakap, Hivep1, Csnk1g3, BC024978, Fbxo45, Tifab, Cdc34, Sgo2, P2ry13, Smim13, Qrich1, Ms4a4c, Lacc1, Hes6,
Bola1, Marco, Leo1, Nhlrc3, B230307C23Rik, Exoc7, C3, Fbln2, Atxn1l, Hif1a, Dusp19, Stxbp3, Smim30, Kcnj2, Rorc, Anp32a, Cep295, Fgfr2, Ywhae, Tnni1, Mrm1, B4galnt4, Hdac11, Ncbp3, Ddx3y,
Zfp263, Mroh8, Zhx1, Rabl2, Gpc6, Nup85, Ect2, Lactb, Cyb5b, Srl, Pkdcc, Arih1, Slc26a9, Ninj1, Axdnd1, Hebp2, Tmem8b, Copb1, Cyren, Pcdhga8, H2bc4, Kirrel3, Tm6sf2, Gas2, Rab7b,
Cnot6, Kif2a, Scrib, Map3k9, Tkfc, Trbv1, Fbxo21, Zfp810, Zfp35, Fundc2, Mpnd, Fndc3a, Ntan1, Kif2c, St3gal6, Pde8b, Tcaim, Megf8, Slc68a1, Ms4a6d, Trabd, Cnot9, Ift38, Egf, Chrd,
Marchf10, Eif2b4, Tle3, Trub2, Arl6ip6, Mtmr14, Ca6, Ptpn2, Ech1, Klhl25, Rhbdd2, Kremen1, Dhcr24, Bud31, Bdnf, Ptp4a3, St6galnac2, Sqor, Ing4, Ip6k1, Gpbp1, Ubl7, Ric8b, Fancg, Zfp2,
Mettl17, Col6a1, Phf14, Pola1, Xrcc1, Tnfsf13b, Yipf6, Cdkn2b, Slc29a3, Ubxn4, Cyp2r1, Ankrd39, Ccnd3, Prdx1, Nadk, Idh2, Dnajc30, Bltp3a, Ly6g6f, Zfp934, Mrps35, Anxa1, Slc15a5, Stt3a, Cnst,
Mterf2, Gpd2, Ube2k, Rbbp6, Ankra2, Ube2g2, Gys1, Sfswap, Fbxo5, Csrp2, Ss18l1, Tectb, Psmg1, Arid2, Zfp128, Prcc, Qrsl1, Shroom1, Krt222, Elovl5, Rps2, Clic3, Ercc1, Cd151, Uvssa,
Abi3, Aamp, Ccl2, Capn7, Ppp1r8, Reps2, Slc25a15, Psph, Aopep, Med4, Ccdc121rt3, Ube2j2, Tyw3, Fam76b, Ppp1r14b, Tmem184a, Inhbc, Serbp1, Atp12a, Ppp4r2, Coro2b, Kctd20, Hipk3, Luc7l2, Tapt1,
Sema6d, Zfp868, Styxl1, Plk3, Xkr9, Kcp, S100a1, Arsa, Sulf2, Piga, Spryd4, Ank3, Zgpat, Ark2n, Med27, Ddx42, Fbl, Ndufaf5, Sema4g, Paqr9, Hrh2, Or10aa1, Qser1, Sgms2, Ccr1,
Gramd4, Tspo2, Fam187b, Pdss2, Pik3c2g, Gsta3, Cxcl10, Etv5, Snapc1, Spink10, Prkar2a, Rad51d, Emilin2, Hcn3, Csnk1e, Ecpas, Usp16, Ccnh, Bckdhb, Mocs1, Hypk, Slc27a5, Trnt1, Srsf9, Gss,
Ro60, Naip2, Sdad1, Tmcc2, Lins1, Psma6, Map3k7, Sema4b, Itga8, Vmn1r4, Pabpc2, Bend7, Eif2a, Ak4, Mrpl13, Rfxank, Lsm5, Phf20, Dclk1, Samd4, Ost4, Kdm3b, Anks1, Dlec1, Dmxl2,
Wdr12, Tprkb, Igsf1, Ggct, Ano10, Klhl34, Cdcp1, Tmem41b, Ube2g1, Cdk11b, Hmgn3, Csf2rb2, Alpl, Ubald2, Spp2, Secisbp2l, Pagr1b, Igfbp4, Shc1, Oaz3, Snrpf, Pitx3, Lsm14a, Fam43a, Epha7,
Or5d38, Mfge8, Tube1, Tspoap1, Pid1, Klhl14, Idh3b, Cbl, Hes7, Vta1, Zbtb4, Atp6v0c, Akt2, Dpf2, Tex12, Abcc1, Uchl4, Lin9, Steap3, Tgfa, Eef2k, Zdhhc23, Hddc2, A730061H03Rik, Bbc3,
Agmat, Brd4, Slc13a4, Sec61b, Fhad1, Nkapl, Ssc4d, Marchf3, Atg4b, Tox, Mad1l1, Zfp622, Gm49948, Ndufa13, Pet117, Clasrp, Zfyve28, Lyar, Cd164, Cep95, P4htm, Thada, Nek3, Cmbl, Acp2,
Smarcal1, Pdha1, Pkm, Prps1, Dhx8, Caprin2, Nlrp3, Atp1b2, Cdk4, Cspg4b, Rpl22, Antxr1, Skic3, C2cd2l, Rplp0, Sh2b3, Ipo8, Or8g36, Vegfb, Magi1, Maff, Arl3, Smad3, Wdr33, H1f4,
Scyl1, Usp21, Bckdha, Snx11, Nab1, H2ac7, Bri3, Rrp36, Urb2, Lats1, Pde6d, Ptprs, Glb1l, Ccdc177, Strbp, Tcta, Eva1c, Adh1, P2ry10b, Ebp, Slc2a4, Bin1, Zfp429, Mterf3, Pnkd,
Brca2, Arf3, Nup93, Ap4m1, Atpaf1, Ip6k2, Rrn3, Zfp759, Mib1, Mis18a, Apoe, Immp1l, Haus3, Nfe2l2, Phf21a, Mlxipl, Tfip11, Eif4a2, Nkiras1, Mllt1, Ulk2, Eif3k, Usp14, Ttc7, Nf2,
Gm5444, Sfr1, Mrpl1, Prkch, Tgfbr2, Dnah7b, Ccnb2, Dctn6, R3hdm4, Slco2b1, Smg1, Pjvk, Hspa13, Chsy3, Lrrk1, Hspa1l, Dpf3, Afg2a, Plekhm3, Tapbp, Hp1bp3, Tnfsf10, Sacm1l, Mcm2, Necap2,
Atg13, Tle1, Dnajc27, Jagn1, Mphosph9, Fam53c, Tbc1d32, Gm9949, Foxred2, Wnt11, Mapkapk2, Ptgs2, Ppm1l, Nsmce2, Wdr81, Tusc2, Nubp2, Rfx1, Tm4sf4, Pmp22, Klhdc4, E130208F15Rik, Traf2, Mgat2, Wiz,
Tgfb1i1, Sh2d3c, Clec4a1, Mdh1b, Rmnd5b, Kcnh3, Slc25a4, Wdr93, Rbbp4, Btbd19, Fbxw11, Zfp703, Gbp7, Wdr7, Rmnd5a, Adgb, Clec10a, Gpalpp1, Fam13c, Aldh9a1, Phax, Gng12, Kbtbd13, Cdadc1, Fbxo46,
Zfp998, Snhg16, Taf9, Tmem183a, Dzank1, Apoo, Tns1, Rassf1, Tubgcp5, Hcls1, Rrp8, Metap1d, Grb10, Coa4, Uba3, Slc30a4, Vstm4, Blnk, Spata1, 4933406P04Rik, Fam98c, Egr2, Dcbld2, Usp4, Trp53inp1,
Tbc1d22a, Gins4, Ccn1, Hpx, Samsn1, Fpgt, Zfp1, Gsc, Tmem106b, N4bp3, Psme4, Kpna2, Lin54, Adgrl1, Slc35a4, Casp3, Cavin1, Cdo1, Dync2h1, Ccdc181, Limd1, Gm28845, Taf1d, Zzef1, Slc36a2,
Dnajc19, Usp2, Mrpl37, Zdhhc6, Hadha, Anapc1, Slc35e2, Gpbp1l1, Patz1, B3galt5, Rps15a, Maf, Lgalsl, Ccdc88a, Ranbp1, Ccdc71l, Dhrs1, Ankzf1, Pak1ip1, Clec5a, Septin2, Zcwpw1, Itpr2, Lsm7, Mbtps1,
Kdm7a, Dzip3, Trim59, Klhl12, Cdcp2, Oxct1, Fcho2, Fbxo43, Nol11, Cmklr1, Nlrp10, Cox11, Itgax, Six4, Racgap1, Ferry3, Rufy4, Lilrb4b, Tsc22d1, Gata2, Borcs6, Dis3l2, Slc25a12, Gzf1, Dimt1,
Lamtor4, Pym1, Cmc4, Ccdc107, Sars2, Stard10, Agps, Tpst2, Pon3, 9530068E07Rik, Acad11, Aqr, Myl6, Slc25a51, Asic5, Exosc10, Insig2, Pyroxd1, Rnf168, Zxdc, Supt7l, Ppif, Tshz2, Yars2, Unc13a,
Lrrc56, Cacng6, Asns, Cenpf, Tmem97, Mapk3, Tnrc6b, Mapt, Babam2, Khnyn, Dll1, Nol10, Cyth1, Alyref, Lnpep, Cep290, Nucks1, Flot1, Alpk1, Mydgf, Csf1, Prkacb, Ttc9c, Lamtor3, Pnpla3,
Zfp593, Gins1, Hif1an, Gm6658, Twf2, Fgr, Ybx3, Gas1, Pgp, Dgcr6, Mfhas1, Trim26, Xkr5, Ankrd10, Dpm3, Txlna, Zfp160, Kat6b, Nudt16, Rbm48, Polr2e, Gm27029, Pcsk7, Micos13, Gpx2,
Wnt3, Anks4b, Grb2, Lrr1, Ap3s1, Gorasp1, Kifap3, Inca1, Arhgap23, 4933402D24Rik, Zfp948, D5Ertd579e, Ppp4r3a, Zfp81, Armh1, Alg11, Pigo, B230104I21Rik, Spg11, Enpp2, Iffo2, Cirsr, Ttc19, Hmgn2, Asf1b,
Isoc2a, Ikbkg, Coq2, Ube2h, Slc35a5, Rabgap1, Foxj2, Zfp953, Coa8, Jrk, Slc22a20, Lbhd1, Zscan29, Ift22, Polr2c, Smim12, Asxl2, Nnmt, Ttyh1, Abhd18, Tns3, Zfp13, Hsd17b11, Zfp217, Osbpl2,
Eef1a1, Ecm1, Pfkl, Nfatc3, Rac3, Zscan22, Bbox1, Atn1, Map4k1, Scaf4, Atg7, Arnt, Sms, Higd2a, Fiz1, Efcab11, Zfp771, Cd2ap, Fancm, Lcp1, Sult1e1, Siae, Zbtb44, Cadps2, Ttc8,
Surf1, Colec10, Phf6, Gnai2, Dync1li1, St6galnac6, Itgam, Pygo2, 2310061I04Rik, Gk5, Baiap2, Ccrl2, Amigo1, Tal1, Kcnh4, Sfxn2, Khdc4, Helb, Lemd1, Hat1, Adm, Cpt1b, Mbtps2, Zwilch, Unc5b,
Ptprd, Ctnnd2, Tst, Tipin, Ribc2, Rps19bp1, Tgfbr1, Hadh, Sh3bp4, Sergef, Igfbp3, Jak2, Gnb1, Plekhg5, Msh5, Mre11a, Gsta4, Nod1, Arl4d, Rabgef1, Pcx, Zbtb17, Dhps, Rer1, Asb8,
Rcl1, Galnt11, Rnd1, Sorbs2, Nptx2, Timm10, Rnf144a, Strap, Casp6, Gart, Eipr1, Aplf, AA474408, Dnase1l3, Trf, Bloc1s5, Ccdc117, Slc25a46, Isg20, Poglut1, Xndc1, Shisa2, Ctsf, Kdm3a, Shank3,
Mkks, Rusf1, Il18rap, Rgs12, Dtd2, Mapk4, Samhd1, Gpr35, Nifk, Gpcpd1, Mdc1, Set, Picalm, Add1, Ripply1, Nol6, Ap1ar, Ube4a, Eif4h, Trir, Casp9, Ppp2cb, Zkscan7, Ribc1, Rpl34,
Oxsr1, Raph1, Sap30, Cept1, Sack1d, Nit1, Icam1, Cnot8, Cenpb, Pcyt1a, Snrpb2, Ckap5, Brpf1, Gimap6, Gan, Naa20, Yif1b, Grk4, Pglyrp2, Snrpg, Cdk7, Fam135a, Tmed4, Rab35, Mon2,
Bcap31, Amotl2, Rfng, Wdr53, Ccdc141, Gpsm2, Cpsf3, Scfd2, Tmem123, Thra, BC051142, Nme1, H2-D1, Katnip, Gtf2f2, 6430550D23Rik, Ccne1, Akap8l, Ccdc191, Inpp1, Aco2, Fam161a, Trhde, Tmod1, Mks1,
Tmx4, Oaz2, Tpgs2, Arhgap4, Gnaq, Pik3cb, Mrpl14, Rad54b, Skil, Pgrmc1, Mea1, Ncf1, Ywhag, Smap2, Rpl18, Slitrk6, Sp4, Gm20458, Kctd15, Pelp1, Apbb3, C4b, Ogfod1, Tdrd7, Cdc26,
Tm2d1, Cpsf4, En2, Cramp1, Flcn, Chchd4, Naa38, H1f10, Mgat5, Fas, Adh5, Dnajc13, Rmdn3, Ube2d1, Fbh1, Cmas, Macf1, Capn11, Tmem216, Msi1, Aqp9, Vwa5a, Wdr89, Pom121, Rasgrp1,
Dusp2, Septin10, Atp1b3, Gm5150, Sdk2, Mrps11, Gmfg, Zfp687, Mrpl18, Kif1c, Ifi27, Dnajb12, Igf2r, Lsmem1, Pcnp, Casz1, Emp3, Gins2, Clec4e, Gm16253, Tent5c, Stx5a, Puf60, Slit2, Rpl7l1,
Rhpn1, Acadm, Hebp1, Irf2bp2, Gm10961, Sh3bgrl3, Kazn, Bcl2a1b, Slc2a1, Dlg5, Kif21b, Arhgap17, Nt5c, Arrdc3, Keap1, Rassf6, Myo5b, Mdfic, Mrm3, Pomp, Letm1, Hdac1, Arhgap27, Zc3h11d, Mocs3,
Rab18, Pde5a, Golph3l, Arhgap31, Gm10964, Ctnnd1, Bmp7, Wdr36, Eif3e, Hdac4, Dner, Elmod3, Hycc2, Arhgef37, Alkbh3, Stard9, Foxo4, Mogs, Itih1, Rnasel, Il15ra, Msantd3, Cilk1, Clns1a, Foxk1,
Rcbtb2, Parm1, Herpud2, Zranb2, Rnf40, Sall4, Cpeb1, Gtpbp2, Rab34, Magohb, Mettl25b, Chat, Dffb, Mybbp1a, Zpbp2, Syt3, Oard1, Afmid, Rnf5, Dlat, Ppp2r3a, Mfsd8, 2310033P09Rik, Parvb, Tex14,
Acmsd, Smurf1, Cfh, LTO1, Atr, Jakmip1, Cep97, Akap10, Serpina1e, Togaram2, Zfp639, Nsun3, Heatr1, Ipo5, Fam114a2, Carnmt1, Elovl6, Rbm18, Lyz2, Habp4, Mmp9, Tasl2, Ezh1, Cars2, Slc45a3,
Ammecr1l, Aak1, Foxp1, Gpr84, Odf2l, Ift56, Pafah1b2, Trappc3l, Carinh, Tmem86a, Sntg2, Sec11a, Pigt, Tert, Ccnjl, Tmem164, Ugt2b5, Abcb7, Pate2, Dnase2a, Rcan1, Dtx4, Appl2, Scamp3, Nudt22,
Lbr, Nuf2, Plin4, Nop2, Washc4, Ccdc59, Me1, Fyco1, Ier3ip1, Camp, Hira, Zfp729a, Sirt6, Ttll8, Nudt5, Akap8, Npc2, Bcam, Rpl26, Rbm15b, Hfm1, Armc10, Safb, Zfp51, Bcas2,
Cox7a2l, Trmt44, Edrf1, Hdac10, Zc3h12a, Taf4b, Fcgbp, Ltc4s, Man1c1, Mcm10, Tmem267, Mrm2, Cyp2a5, Ece2, Rpl18a, Mgam, Rpusd4, Lcp2, Flywch1, Mat2b, Socs1, Serpina3f, Fcsk, Lbp, Relb,
Rps23, Cc2d1b, Cst3, E130114P18Rik, Fam120b, Tsr1, Cope, Pipox, Tent4a, Usp18, Rnaseh1, Dnal1, Lyrm7, Il16, Fbxo11, Sdf4, Dcun1d3, Tbc1d17, Zfp612, Ddx23, Chtop, Ttc1, Sdc4, Wdr13, Cimip3,
Slbp, Thnsl2, Metrnl, Rnf123, Mrpl41, Trnau1ap, Slc10a6, Arhgap32, Cers5, Cdc45, Trib3, Nr2e1, Sf3a2, Zfp141, 2410002F23Rik, Gls2, Dctn4, Nmnat3, Fbxw17, Nrxn1, Scn8a, Tbl1xr1, Pgk1, Mthfd1, Onecut2,
Zfp180, Alkbh2, Apba1, Eif5b, Agbl5, Zc3hc1, Pcid2, Nup54, Etfa, Osm, Tpt1, Rpl8, Atf7, Psmb7, Ikbke, Cdc14b, Phlpp1, Nap1l3, Vasp, Gsk3b, Lrwd1, Nwd1, Adam9, Btbd9, Mak16,
Tcf25, Cdk5rap2, 1810024B03Rik, Adrm1, Cracr2b, Cpt1a, Wdr47, Vrk2, Ube2q2, Polr2b, Higd1a, Gm20479, Arap1, Ranbp9, Gm10428, Rpl22l1, Csdc2, Nfib, Rpl35, Tssk6, Tmpo, Eci2, Ptprc, Nop56, Sbno2,
Vwa7, Pou6f1, Klra2, Ncoa1, Zbtb8b, Nubpl, Snn, Ndufv3, Smg9, Sumo1, Cse1l, Zfp202, Catsper1, Ik, Morc3, Insc, Cln8, Fuca2, Creb3, Gabpb1, Wdcp, Hsd17b14, Atrip, Csnk2a1, Slc22a5,
Baz2b, Trgc4, Gtf2h5, Papss1, Mlh1, Prdx5, Fgd2, Pde7a, N4bp1, Prpsap1, Pik3r1, Primpol, Dact3, Ythdf3, Abcf1, Zfp608, Cnnm4, Pias4, Bcl2a1d, Ccdc125, Scamp1, Rnf43, Spidr, Dennd4b, Col13a1,
Arfgef1, Hspd1, Ptges2, Cherp, Naa40, 3110070M22Rik, Wdr82, Zup1, Ppfia1, Zcchc14, Slc25a29, Eif3g, Mov10, Fam50b, Drap1, Hdgfl3, Galnt9, Kazald1, Recql, Otud5, Casp2, Plec, Klf2, Misp3, Sumo3,
Ncf2, Xpnpep3, Fam76a, Trim65, Gpr85, Slc9a2, Brpf3, Chst11, Tes, Slc48a1, H2bc27, Rreb1, Snx29, Popdc2, Timm8b, Chd1l, Foxd2, Pnpo, Tmem67, Clic1, Lamb3, Inmt, Vcam1, Zbtb5, Slc25a34,
Hpd, 4930519P11Rik, Ppp2r3d, Fbxo34, Abca8b, Ifit3b, Scd4, Rnf31, Enpp4, Cd84, Mettl27, Bdp1, B4galnt2, Dedd, Tdrkh, Slc35f5, Phf8, Elac1, Rps11, Tm2d2, Pak4, Syt1, Msl1, Arv1, Heatr5a,
Ganc, Tmem205, Pofut2, Romo1, Spata13, Kif17, Nsun4, Mphosph6, Hrg, Nelfb, Ccdc30, Rtkn, Adtrp, Tgfb2, Tle6, Cdh6, Spag5, Comtd1, Pdp1, Tesmin, Ranbp10, Lnpk, Shd, Ypel1, Fga,
Rida, Srpk1, Lhfpl2, Tfdp2, Cenph, C730034F03Rik, H2ac12, Polr3f, Scaf1, Hdac5, Sec24a, Cdc25a, Nr2c1, Fam89b, Rasl2-9, Cd300ld, Stk38, Gmfb, B930094E09Rik, Zkscan3, Nnat, Atraid, Acap2, Ubl4a, Maml3,
Bpifb3, Pla2g15, Flrt3, Ms4a12, Rapgef5, Ppp6r1, Tyrobp, Mtus1, Kank1, Zfp113, Mob3b, Lyl1, Rpa3, Ranbp2, Dido1, Ubn1, Utrn, Dnttip2, Pf4, Psmd14, Dctpp1, Slitrk3, Krabd3, Slc39a1, Rps12,
Grk5, Ufsp1, Dph5, Pigl, Steap4, Mrps30, Elavl1, Ctnna3, Fes, Ttc24, Trim45, Prl2c3, Prune1, Czib, Ulk3, Szrd1, H1f8, Ergic3, Gabpa, Dnajc25, Ncdn, Sra1, Pcca, Mecom, Dcph1,
Ctrc, Sf3b1, Coq8a, Tpra1, Rgs7bp, Plch1, Coa7, Arid1b, C1qbp, Rai2, Mettl6, Wdr73, Bhlhb9, Hmces, Nfam1, Sh2b1, Pgpep1, Ddx56, Rbl2, Col1a1, Rwdd1, Lpgat1, Grm8, Lmo2, Klc2,
Eif2s3x, Spon2, Tram1, Hexb, Nup62cl, 2010315B03Rik, Itprip, Lhx1, Sbds, Ahsa1, Sema3b, Cep41, Rab5a, Clcn7, Tmem170b, Dguok, Dock9, Rps26, Tbx18, Cdv3, Pdgfc, Morn1, Dnai4, Abracl, Tdrd5,
Bach1, Pals2, Nemf, Mcrip1, Taf13, Dennd6a, Sbk1, Phrf1, Thnsl1, Dpy19l4, Ccl1, Zdhhc18, Zfpm2, Hmbox1, Carf, Plxdc2, Ddit3, Ankrd9, Spata45, Clec4a4, Cfp, Faim, Rad23a, Rnf145, Otud7b,
Sema4c, Ppox, Zfr2, Taf5, Sytl1, Rab5if, Ddx17, Afg3l2, Hdhd3, Ndrg4, Tmem229a, Mllt3, Usp33, Cwf19l1, H2bc21, Gng5, Hacd1, Reep3, Mrps10, Selenop, Gfap, Lsg1, Golga1, Ero1b, Ccar2,
Ahsa2, Zfp62, Brsk1, Reps1, Rpl3, Smox, Cog2, Slco1a7, Tec, Dipk1b, Gpatch4, Arhgap11a, Eya1, Kansl3, Scfd1, Cbln3, Dnajc11, Ptgds, Garre1, Zfp383, Zdhhc21, Acy1, L2hgdh, Fastk, Casp4,
Zswim1, Mpv17, Npat, Reep4, Uqcc2, Zfp260, Stx18, Dennd6b, Pank4, Arl4a, Cngb1, Celsr2, Nfkbiz, Nprl3, Ift54, Plekhg1, Cxcl1, Tmem200b, Cdc50a, Srp19, Rbm3, Mgll, Nfkbid, Zfp7, Sel1l,
Tctn3, Fhip2a, Limk2, Gpr3, Sec62, Pwp1, Bcl2l1, Anapc16, Ccp110, Txlnb, Tstd2, Lrrc61, Tph2, Sin3b, Catip, Ppp6r3, Rnh1, Entr1, Sucnr1, Sgce, Gse1, Grap2, Gpam, Zfp458, Cwc22,
Kri1, Serhl, Tecpr2, Elmod2, Gripap1, Psmd8, Eif3l, Trappc8, Abca3, Eif4ebp1, Nasp, Rnls, Spns1, Ajm1, Rai1, Litaf, Speer3, Rtcb, Gphr, Ccny, Slc2a8, Ssx2ip, Sh3glb1, Plcl2, Stk36,
Hmgcl, Gpkow, Gga3, Pla2g6, Rnpep, Ndfip1, Srp9, Rps6ka3, Plaur, Plekhb1, Ankrd34a, Tgfbi, Marchf7, Plpp5, Zfp707, Noc3l, Susd3, Cep162, Usf1, Ddost, 4930553M12Rik, Gramd1b, Clip2, Ogfod3, Setd2,
Fmnl1, AA986860, Tubb6, Fam217b, Micu2, Siah1b, Dpp9, Dtnb, Epha2, Serac1, Plxna3, Gnl2, Mcm9, Mbtd1, Hip1, Clk4, Lrfn1, Mob3a, Zfp706, Tpd52, Styx, Prl5a1, Nr1h3, Polk, Txndc16,
Spag6, Pafah1b1, Cars1, Efhd2, Mtrf1l, Smc2, Lyrm4, Kif26a, Gtf3c6, Dym, Psen1, Lrba, Xrra1, Ctnnb1, Arih2, Cdkn2aip, Prkce, Tpgs1, Ndufb9, Pex6, Pgd, Arf2, Morn2, Gckr, Brd2,
Sh3tc1, Cops9, Slc6a12, Gab2, Sorbs1, Tmc8, Cacna1e, Plekhg6, Dok2, Igsf11, Bcorl1, D430019H16Rik, Glb1l2, Cacna1a, Tnfaip8, Calr, Plekhm1, Ing2, Pfdn5, Pdf, Pgm3, Trp53, Ap1g1, Tspan14, Get3,
Skic2, Bglap, Gclc, Arl5b, Grtp1, Myo7a, Ddi2, Pde10a, Med31, Hmgxb3, Mars2, Mmp23, Cog5, Ecsit, Abcc4, Ldlrad4, H2bc7, Etfb, Fkbp10, Smc1a, Mlst8, Ampd2, Gm28043, Bloc1s6, Lrrc8a,
Rom1, Abhd14b, Lmntd1, Lmf2, Ogfod2, Usp42, Jmjd8, Stx3, Pip4k2a, Mrps7, Ndufs2, Vangl1, Rbp7, Aldh18a1, Nt5dc1, Trbv31, Ociad2, Arhgef7, Rab4a, Polm, Cop1, Stpg1, Myo9b, Rgs19, Map2k5,
Top6bl, Supt4a, B4galt3, Tubb5, Slc41a3, Gpn1, Ddhd2, Opa3, Hsf1, Hnrnpa2b1, Dclre1b, Capn5, Mrpl57, Gpat4, Ikbip, Zp1, Pla1a, Dnajb9, Numa1, Gpr12, Ces2a, Zbtb8os, Syde2, 9930022D16Rik, Prox1,
Krit1, Tmppe, Uck1, Lsp1, Rbm34, Slc3a1, Atic, Rab42, Herc3, Synj2bp, Lrrc58, Mcl1, Mmp19, Atg4d, Plcd3, Nagpa, Dnaja2, Slc25a25, Cops7b, Nxpe5, Tmem154, Ppp4r1, Tmem167, Golm2, Slain2,
Armcx2, Elp4, Capzb, Ulk4, Phlpp2, Phf13, Tti1, Gtf2h2, Mllt6, Dcaf8, Ccnc, Peds1, Rpl14, Apobec1, Rora, Exoc4, Fam20c, Thsd1, Kctd1, Zfp667, Uqcrq, Nit2, Cenps, Sntb2, Rassf5,
Cadm4, Rtraf, Stxbp1, Spring1, Ano1, Gcat, Mcfd2, Snx21, Idnk, Trim46, Slitrk2, Gpatch8, Setd1b, Cep350, Pip4k2c, Adgrv1, Arhgap12, Rexo2, Zfp9, Adgra3, Dbf4, Dnlz, Rabl6, Tfdp1, Dhx36,
Myo16, Psenen, Bltp1, Gstp3, Myo1b, Micu1, Vkorc1, Trappc13, Rab40c, Dtl, Ptpn22, Ces1g, Nob1, Wdfy2, Mllt11, Gm20422, Ccdc137, Dnaaf3, Zbtb12, Psmd4, Azgp1, Tbl3, Ak6, Slc66a2, Pdhx,
Tef, Fbf1, Ampd3, Ncoa6, Gnai3, Zmat3, Polr2i, Peli3, Yif1a, Wee1, Exosc3, Tom1l1, Ric8a, Myo1c, Smg7, Lactb2, Lrmda, Kdg4, Zyg11b, Il10ra, Abl2, Ngdn, Fntb, Aifm1, Sowahc,
Kbtbd8, Mndal, Polr3h, Igsf5, Stoml2, Vpreb1a, Commd1, Mavs, Pcmtd1, Gramd1a, Idh3g, Bend6, Rasip1, Plxnb2, Batf2, Asb1, Hsdl1, Tpk1, Slc16a2, Bcl3, Smarca4, Suv39h2, Gm20441, Shtn1, Mc2r,
Lrp3, Ifitm3, 5031410I06Rik, Glmp, Fahd1, Pdap1, Qtgal, Gnao1, Ggnbp2, Thoc2l, Slc27a2, Smu1, Ube2w, Gm2174, Sema3f, Ninl, Sec16a, Cald1, Rbm47, Ccdc163, Nln, Rfwd3, Cbx5, Adcy9, Map3k5,
Snw1, Tbpl1, Snx3, Dux, Mcrip2, Lrrc66, Smc6, Mgat4c, Agpat5, Heatr9, Snapc3, Tmem131l, Aars2, Gen1, Mmut, Mxd1, Git2, Arcn1, A530064D06Rik, Ms4a6b, Iqsec1, Syngap1, Egr1, Cyp39a1, Tcea3,
Map3k8, Zfp12, Usp34, Garin5a, Ppp1r15a, Abcd4, Tnf, Csnk1d, Riok2, Degs1, Dxo, Oxnad1, Tmed10, Setbp1, Mettl13, Coasy, Ift46, Ivd, Wars2, Mrpl45, Csde1, Otulinl, Plekhb2, Gfm1, Hoxb9,
B4galnt1, Gda, Myzap, Cry2, Polb, Mgat4a, Cdk5r1, Rapgef3, Rrp9, Fam149b, Ube2v2, Pms2, Mtfmt, Atp5f1d, Rbp1, Gna15, Lrrc24, Emsy, Pisd, Prkd3, Klhl22, Mocos, Epb41l1, Ift70a2, Atg2b,
Dcaf6, Clec12a, Jak1, Fetub, Fem1a, Magi2, Abcf3, Hycc1, Ccl25, Atp5pb, Poldip2, Suz12, Sim1, Cadm1, Tcf19, Castor2, Alms1, Xpr1, Zfp866, Smpd2, Uba2, Tet2, Zbtb45, Ptpro, Hoxa5,
Eif3j1, Cenpn, Zfp865, Ice2, Nisch, Mrpl51, Cep250, Dph1, Mcm8, Rasa3, Ccdc180, Mgat1, Creld2, Txndc12, Elob, Snrpe, Sp2, Mrnip, Slc23a4, Pfkfb2, Adamts6, Eif4b, Trmt1l, Phlda1, Phospho2,
Ndufb6, Mat2a, Nvl, Lclat1, Csnk1g2, Syt2, Tmem106c, Stk35, Gbp9, Wbp4, Zbtb10, Ercc2, Lsm14b, Gid4, Ak3, Tbrg4, Cdkn2d, Sccpdh, Kdm5a, Ttc23, Capn3, Foxq1, Rap1gds1, Herpud1, Rnf217,
Tlx2, Inpp5f, Gm42878, Pou6f2, Sgtb, Sidt2, Kif24, Zrsr2-ps1, Kif13a, Vti1b, Cacybp, Txnl4b, Nrn1, Hipk2, Tmem60, Tcf12, Appl1, Ptov1, Asb7, Zc3h14, Ubn2, Camkk2, Fancb, Myo1d, Rdx,
Vcpip1, Chchd7, Dkk1, Srsf2, Lrp2, Poldip3, Ring1, Pfn2, Repin1, Rogdi, Mrpl50, Gdap2, Sod1, Glis2, Tbl2, Kdm4a, Ifrd2, Fam91a1, Brap, Rps7, P2ry1, Ccdc17, Myo1e, Tsen2, Rpn1,
Cuedc2, Mmaa, Htra1, Rsrp1, Ndufa2, Cav2, Ext1, Gm10722, Txndc17, Apba2, Dnm2, Sgsm1, Oit3, Trafd1, Hyal2, Zfp623, Maco1, Mtap, Smad4, Hars1, Nlrx1, Chid1, Scpep1, Rpp38, Arhgef2,
Zfp341, Acss2, Pigu, Atpaf2, Rp9, Ctps2, Zfp60, Acadl, Abcb10, Usp54, Dennd2b, Gpr108, Slc41a2, Tbca, Mapk8ip3, Zfand2a, Hs3st5, Topaz1, Dhx57, Me2, Snx12, Gm5447, Smg6, Cfap57, Mief2,
Emg1, Tasp1, Rnf24, Tnip1, Tbcc, Bzw1, Ilf3, Ptprm, Cchcr1, Hmgb3, Rita1, Lgi4, Zfp568, Mt2, Tnfrsf1a, Syt10, Psmd9, Ube2t, Uggt1, Gtf2f1, Slc1a7, Spmip2, Chadl, H2bc12, Them4,
Taok2, Haus1, Ogt, Ids, M1ap, Jag1, Zdhhc4, Klf7, Ptger2, Osbpl1a, Dnajc12, Shank2, Gm43552, Fam120a, Osbpl10, Gask1b, Cfap97d1, Prob1, Pus10, Ccn6, Pinx1, H2-DMb2, U2af1l4, Nutf2, Zfhx3,
Sort1, B3galnt2, Mgst3, Mapre3, Stard3nl, Tarm1, Gm10300, Mrps17, Cd99l2, Cct6b, Vars1, Eid1, Hlf, Zfp607b, Ttpal, Mef2d, Mthfs, Wsb1, Zfp791, Ccdc159, Brwd1, S100a6, Fdps, Gm12353, Slc5a3,
H2-Q6, Serpinb7, Atp6v0e, Stip1, Nxt1, Cnot11, Cdc37l1, Smap1, Snx33, H1f3, Tmem260, Rapgef6, Plscr3, Il7r, Sdhd, Tdp2, Snap29, H2-K1, Dennd1b, Dsp, Mettl16, Neb, Ifi207, Ttll4, Btf3l4,
Zbtb41, Cntrob, Akap3, Zcchc17, Ppp2r5b, Rmnd1, Sir2l1, Dynlrb1, Adgrl3, Hmgn1, Hgs, Slc49a4, Gmnn, Gm10190, Zfp518a, Nr1d2, Trmt61a, Actl6b, Slc25a22, Eftud2, Fndc4, Ssbp2, Etfrf1, Gk, Sugct,
Adss2, Ccnl2, Slc25a35, Abtb1, Ptp4a1, Chil4, Ybx1, Mark3, Rhou, Mrps15, Cox5b, Senp1, Fads2, Synrg, Rprd2, Atp6v1e1, Fam161b, Slc19a2, Cdkl2, Slc9d1, Nelfa, Dhx30, Grpel1, Ppp2r5d, 4930503L19Rik,
Arid3b, Bace1, Slc25a53, Trpc4ap, Wfikkn2, Top3a, Eif2ak4, Zfp276, Mrpl11, Ptprg, L1cam, Arhgef9, Hmgb2, Serpinb9b, Aldh5a1, Lrrc49, Tnpo1, Tmbim1, Ptp4a2, Mef2c, Fam174c, Fa2h, Chdh, Coq10b, Rnf130,
Rab3gap2, Cenpv, Cyp2ab1, Manba, Bdh1, Commd3, Aox3, Lin37, Rpl41, Etv4, Klhdc2, Grcc10, Rabggtb, Stag1, Wnt5a, Fkbp8, Prkab1, Rnd2, Cutc, Spred1, Brip1, Aprt, Rbm42, Zfp867, Slamf8,
Ttc41, Chka, Arf1, G3bp2, Rnf34, Dync1h1, Aldh1a7, Lats2, Klc1, Mrps21, Cep170, Cd180, Daxx, Ash1l, Tex10, Trpm8, Col2a1, Taz, Zfyve16, Hspa12a, Slc35e3, Tanc1, Atp8b4, Rps9, Camta2,
Ifit3, Gm42957, Niban3, Pfn4, Pitpnb, Myo10, Ripor2, Sirpa, Bcar3, Arc, Ptpre, Il11ra1, Pcyox1l, Prn, Cenpo, Lysmd2, D2hgdh, Casp8ap2, 1700056E22Rik, Fgg, Pbk, Eif2ak3, Ibtk, Cotl1, Pold2,
Rpl13, Rad52, Phf5a, Snx18, Ptgr3, Arid5a, Klhdc1, Pde12, Cdc25b, Card19, Nol9, Agpat2, Shb, Lgals9, Parp3, Mrpl10, Ints7, Pin1, Ociad1, Psmc4, Gp5, Miip, Glrx3, Cdc37, Snap47,
Dtwd2, Irgm1, Gtf3c1, Liph, Unc119b, Lrrc40, Cd300lb, Mapre1, Pten, Noxo1, Pmpca, Srm, Sgk1, Stap1, Atoh8, Dop1a, Tmem106a, Cyp24a1, Eed, Clec4b1, Cx3cr1, Dapk1, Klf4, Sox5, Osgep,
Rtca, Thrb, Tbc1d25, Il17rc, Enpp1, Xbp1, Rsrc1, Cebpz, Eml3, B3gat3, Pdcd2l, Bnip1, Hbp1, Syk, Dnah1, Abca6, Znhit3, Slc35g2, Erc2, Zfp511, Sh2d4a, Gpc5, P4hb, Caml, Zfp385b,
Camk2d, Axin2, Yy1, Papolg, Cdk5rap3, Ppp1r10, Actr3, Akr1a1, Pno1, Ifngr2, Snx8, Abhd14a, Ap3s2, Ccne2, Ccdc148, Nsd1, Supt16, Gmeb1, Pabpn1, Tmem234, Cox6a1, Zcchc7, Brox, Stk24, Zfp874b,
Atp5mc3, Slc43a2, Rps6ka2, Exosc4, Kdm1a, Slc22a1, Rimkla, Ephx2, Ndufs6, Stpg2, Coro7, Vps33b, Tssc4, Rps14, Nol12, Kank2, Nicn1, Esyt3, Rin2, Gm16181, Naglu, Fbxo8, Vma12, Gskip, Uap1,
Arl8a, Lsr, Abcc5, Riox1, R3hdm1, Nfix, Glg1, Snx27, Nfat5, Sult5a1, Gabrb3, Dpysl2, Tlcd2, Eri1, Cib2, Pkia, Abhd11, Rec8, Stk39, Nt5c2, Pde1a, Mapk11, AI182371, Prxl2b, Ndufa11,
Zfp354a, Abcd3, Kifbp, Abca7, Hscb, Usp35, Iba57, Zdhhc5, Triobp, Rbm45, Stk11, Ptbp2, Stk16, Atp6v1a, Cpd, Lyn, Cpb2, Ranbp6, Tvp23b, Trim2, Lyrm1, Mkx, Tbx2, Mlx, Tagap,
Ctps1, Axl, Nbeal1, Adam15, Tmem218, Wdr45b, Gbe1, Svbp, Pfkfb3, Slc25a32, Rph3a, Cmip, Inava, Bloc1s1, Pbrm1, Gsto2, Slamf7, Obi1, Ankrd50, Mon1a, Sp140l1, Acer2, Ndufa7, Gm21985, Tbc1d12,
Idh1, Gm10715, Zdhhc7, Nyap2, Mrpl16, Shld1, Zfp74, Hoxd10, Osbpl3, Eri3, Smim29, Tspan15, Sun2, Ascl1, Kat14, B3glct, Cdkl5, Usp40, Smg8, Gli2, Rsrc2, Yars1, Ppid, Lgr4, Tedc2,
Usb1, Crmp1, Suclg1, Adnp2, Slfn3, Snrnp40, Rpl5, Tacc2, Tax1bp3, Fhl4, Ptpn1, D630039A03Rik, Grn, Dhx58, B3gnt7, Snrnp200, App, Cep57l1, Dicer1, Ebpl, Vmn2r65, Ing5, Nkapd1, Camkmt, Ambra1,
Gbf1, Serpini1, Fbxl18, Cdc16, Taf4, Kcne3, Tmc3, Prom1, Smarcc1, Ptbp1, Hcfc2, Zc2hc1c, Cped1, Rce1, Ankdd1b, Ggact, Gm10699, Aff1, Zbtb20, Cyp4f13, Celsr3, Ccdc28b, Dyrk1b, Mettl1, Ephx1,
Ttc27, Sox14, Gnl1, Lims1, Creb3l3, Herc1, Frs3, Ptrh1, Tle2, Ctdp1, Dera, Zfp871, Vti1a, Ccnt1, Tmem87a, Rsf1, Hinfp, Ralgapa2, Hcst, Slc25a5, Nup133, Pih1d1, Ulk1, Rccd1, Raly,
9130213A22Rik, Foxo6, Slc30a5, Zfp326, Fcgr1, Dhrs11, Csnk1g1, Ndufv1, Lims2, Qtrt2, Ptbp3, Morc2a, Oaf, Stx1a, Ndufa3, Cdpf1, Adpgk, Fos, Lars1, Dpy30, Ap2a1, Gadd45gip1, Tent5a, Lsm6, Eef1d,
Foxj3, Synm, Lnx2, Phka2, Nus1, Wsb2, Csrnp2, Zfp277, Rassf3, Nedd8, Wac, Atl3, Senp2, Ppp1r2, Rps6ka6, Ifitm10, Adra1b, Rnf167, Madd, P4ha1, Atxn7l2, Cops5, Ccdc97, Nufip1, Sqle,
Acer3, Bbof1, Tmem126b, Mafb, Usp15, Tnks2, Metap2, Ralgapb, Pgls, Hdac9, Gucd1, Rad17, Wrap73, Zmat2, Napepld, Vps26b, Mrpl28, Mdm2, Usp45, Zfp438, Gsta1, Slc33a2, Rangap1, Itgb3bp, Pgm2l1
